# RNA transport

Organism: Homo sapiens
Source: Gene Ontology annotations
Aspect: biological process
Evidence codes: IBA biological aspect of ancestor; IDA direct assay; IEA electronic annotation; IMP mutant phenotype; ISS sequence or structural similarity; NAS non-traceable author statement; TAS traceable author statement

The directed movement of RNA, ribonucleic acids, into, out of or within a cell, or between cells, by means of some agent such as a transporter or pore.

Genes annotated directly (10):
- SIDT1 (SID1 transmembrane family member 1): involved in, IBA
- RTRAF (RNA transcription, translation and transport factor): involved in, TAS PMID:24608264
- YBX1 (Y-box binding protein 1): involved in, IMP PMID:29073095
- RBFOX1 (RNA binding fox-1 homolog 1): involved in, NAS PMID:10814712
- CKAP5 (cytoskeleton associated protein 5): involved in, ISS PMID:15703215
- NXF5 (nuclear RNA export factor 5): involved in, IDA PMID:11566096
- ATXN2 (ataxin 2): involved in, NAS PMID:10814712
- HNRNPA2B1 (heterogeneous nuclear ribonucleoprotein A2/B1): involved in, IDA PMID:17004321
- NXF2 (nuclear RNA export factor 2): involved in, ISS
- SIDT2 (SID1 transmembrane family member 2): involved in, IDA PMID:28277980; IBA; IEA

Further genes annotated to more specific terms (102):
- AGFG1 (ArfGAP with FG repeats 1)
- ALYREF (Aly/REF export factor)
- ARC (activity regulated cytoskeleton associated protein)
- CASC3 (CASC3 exon junction complex subunit)
- CETN2 (centrin 2)
- CETN3 (centrin 3)
- CHTOP (chromatin target of PRMT1)
- DDX19A (DEAD-box helicase 19A)
- DDX19B (DEAD-box helicase 19B)
- DDX25 (DEAD-box helicase 25)
- DDX39A (DExD-box helicase 39A)
- DDX39B (DExD-box helicase 39B)
- EIF4A3 (eukaryotic translation initiation factor 4A3)
- EIF4E (eukaryotic translation initiation factor 4E)
- ENY2 (ENY2 transcription and export complex 2 subunit)
- ERH (ERH mRNA splicing and mitosis factor)
- ERVK-6 (endogenous retrovirus group K member 6, envelope)
- FMR1 (fragile X messenger ribonucleoprotein 1)
- FXR1 (FMR1 autosomal homolog 1)
- FXR2 (FMR1 autosomal homolog 2)
- FYTTD1 (forty-two-three domain containing 1)
- GLE1 (GLE1 RNA export mediator)
- HNRNPA1 (heterogeneous nuclear ribonucleoprotein A1)
- IWS1 (interacts with SUPT6H, CTD assembly factor 1)
- KIF5C (kinesin family member 5C)
- KPNB1 (karyopherin subunit beta 1)
- LUZP4 (leucine zipper protein 4)
- MAGOH (mago homolog, exon junction complex subunit)
- MAGOHB (mago homolog B, exon junction complex subunit)
- MCM3AP (minichromosome maintenance complex component 3 associated protein)
- MRPL18 (mitochondrial ribosomal protein L18)
- NCBP1 (nuclear cap binding protein subunit 1)
- NCBP2 (nuclear cap binding protein subunit 2)
- NCBP2L (nuclear cap binding protein subunit 2 like)
- NCBP3 (nuclear cap binding subunit 3)
- NPAP1 (nuclear pore associated protein 1)
- NUP107 (nucleoporin 107)
- NUP133 (nucleoporin 133)
- NUP153 (nucleoporin 153)
- NUP155 (nucleoporin 155)
- NUP160 (nucleoporin 160)
- NUP188 (nucleoporin 188)
- NUP214 (nucleoporin 214)
- NUP62 (nucleoporin 62)
- NUP85 (nucleoporin 85)
- NUP88 (nucleoporin 88)
- NUP93 (nucleoporin 93)
- NUP98 (nucleoporin 98 and 96 precursor)
- NXF1 (nuclear RNA export factor 1)
- NXF3 (nuclear RNA export factor 3)
- NXT1 (nuclear transport factor 2 like export factor 1)
- NXT2 (nuclear transport factor 2 like export factor 2)
- PABPN1 (poly(A) binding protein nuclear 1)
- PCID2 (PCI domain containing 2)
- PEG10 (paternally expressed 10)
- PHAX (phosphorylated adaptor for RNA export)
- PNPT1 (polyribonucleotide nucleotidyltransferase 1)
- POLDIP3 (DNA polymerase delta interacting protein 3)
- POM121 (POM121 transmembrane nucleoporin)
- POM121B (POM121 transmembrane nucleoporin B (pseudogene))
- POM121C (POM121 transmembrane nucleoporin C)
- POM121L2 (POM121 transmembrane nucleoporin like 2)
- QKI (QKI, KH domain containing RNA binding)
- RAE1 (ribonucleic acid export 1)
- RAN (RAN, member RAS oncogene family)
- RBM15B (RNA binding motif protein 15B)
- RBM33 (RNA binding motif protein 33)
- RBM8A (RNA binding motif protein 8A)
- RFTN1 (raftlin, lipid raft linker 1)
- SARNP (SAP domain containing ribonucleoprotein)
- SEM1 (SEM1 26S proteasome subunit)
- SLBP (stem-loop histone mRNA binding protein)
- SMG1 (SMG1 nonsense mediated mRNA decay associated PI3K related kinase)
- SMG5 (SMG5 nonsense mediated mRNA decay factor)
- SMG6 (SMG6 nonsense mediated mRNA decay factor)
- SMG7 (SMG7 nonsense mediated mRNA decay factor)
- SNUPN (snurportin 1)
- SRSF3 (serine and arginine rich splicing factor 3)
- SSB (small RNA binding exonuclease protection factor La)
- TGFBR2 (transforming growth factor beta receptor 2)
- THOC1 (THO complex subunit 1)
- THOC2 (THO complex subunit 2)
- THOC3 (THO complex subunit 3)
- THOC5 (THO complex subunit 5)
- THOC6 (THO complex subunit 6)
- THOC7 (THO complex subunit 7)
- TOMM20 (translocase of outer mitochondrial membrane 20)
- TOMM20L (translocase of outer mitochondrial membrane 20 like)
- TPR (translocated promoter region, nuclear basket protein)
- TST (thiosulfate sulfurtransferase)
- UPF1 (UPF1 RNA helicase and ATPase)
- UPF2 (UPF2 regulator of nonsense mediated mRNA decay)
- XPO1 (exportin 1)
- XPO5 (exportin 5)
- XPOT (exportin for tRNA)
- YTHDC1 (YTH N6-methyladenosine RNA binding protein C1)
- ZC3H11A (zinc finger CCCH-type containing 11A)
- ZC3H11B (zinc finger CCCH-type containing 11B)
- ZC3H11C (zinc finger CCCH-type containing 11C)
- ZC3H11D (zinc finger CCCH-type containing 11D)
- ZFP36 (ZFP36 zinc finger CCCH-type)
- ZFP36L1 (ZFP36 like 1 zinc finger CCCH-type)

Identifier: GO:0050658
Parent terms: is a nucleic acid transport; is a establishment of RNA localization
Child terms with annotated genes: RNA import into nucleus (4); RNA export from nucleus (87); dsRNA transport (1); RNA import into mitochondrion (5); mRNA transport (80); rRNA transport (3); snRNA transport (6); tRNA transport (5); miRNA transport (3)
